# ZNF630 (zinc finger protein 630)

Organism: Homo sapiens
Source: ChEA3 tissue library, skin
Content: genes co-expressed with the factor in samples of this tissue

Co-expressed genes (300):
UBE2FP2, ZNF736P10Y, RP11-568K15.2, RP11-290I21.2, TAFA1, RP11-456A14.1, NUDT19P5, GS1-259H13.7, CTB-2L9.1, RP11-777F6.3, RP11-30M20.1, RP11-462B18.3, RP11-390K5.1, ARSG, TBC1D26, GOLGA2P1, MTND2P2, HDAC1P1, KNG1, ARL2BPP10, CIMIP6, DDX43, ZNF429, RP6-186E3.1, GOLGA8DP,
KLHL38, DHFR2, RP3-514P16.1, MDS2, GPR82, ZNF583, CFAP97D1, CTC-543D15.1, RPSAP21, STMND1, PSPN, LILRA2, FAM131C, COPS8, CIMIP5, IYD, CYP3A43, RSPH10B2, LIX1L, BCL2L15, RP11-478C6.2, STRN3, MTND4P30, AC006153.3, AC110926.4,
CTD-2083E4.5, RND3, UNGP1, OTUD6A, SLAMF6, C1orf167, EXOC3L2, MED11, OR51E2, CYP8B1, USP9YP3, RP11-14I17.1, SLC12A3, SCN11A, CH17-164J11.1, RPL23AP36, GPAA1P2, AMN1, RP11-312B8.2, RP3-391O22.1, CEACAM22P, LYL1, SWSAP1, RP11-229P13.2, SLC30A2,
AC016712.1, RP11-52B19.10, FAM153CP, NLRP12, ANKRD62, TRIM5, ACTG1P9, TAF1L, FOXP2, TVP23A, RP11-111F16.2, MKRN9P, SLC36A3, SNTG1, ANKRD29, FRRS1L, CCDC62, RP11-483G21.3, AP006285.1, AP006285.2, STPG1, IFT38, SLC23A3, BPI, ACOXL,
RP11-77H9.1, KBTBD12, FSHR, HNRNPA1P62, DNAAF6, ZNF385C, ZDHHC8BP, ZNF835, SULT2A1, TCF23, RP11-566K19.12, KCNK3, WASHC2EP, CTTN, RP11-58E21.1, TTC4P1, SMIM31, VSIG1, KCTD9P2, KCTD19, ATPSCKMT, RP11-460G11.2, ADGRD2, MEFV, HAMP,
CDC20B, FLJ42102, CLEC4C, ALDH8A1, HRH4, NR1I3, COX18, AL365202.1, AC090804.1, DFFB, RPL7P52, RP11-466F5.6, GRM6, LGSN, GP2, AKIP1, ADRA1A, CLLU1, SVOP, ATP1A4, TMPRSS11BNL, SCN3B, SLC5A5, AC063976.7, RP11-288E14.2,
CCDC198, NANOGP1, MRPS17P1, CSNK1A1, ARL11, RAB11AP1, CYP1A2, CLEC20A, SANBR, ZIK1P1, LILRB1, C2orf42, SYNPO2L, ADORA2A, TLR10, RP11-330L19.1, AL360294.1, C1orf146, AC005154.7, LRRD1, RP11-571M6.15, RP11-270M14.1, IZUMO2, RP11-333E13.4, METTL6,
AK9, SEC22B, MYT1L, SRP14, DMBT1L1, RPL7P27, PCCB, PDCD6IPP2, DYDC1, PAAF1, RP11-586D19.1, RPL23AP52, ATP6V0D2, RP11-153I24.5, HIGD1AP12, HYAL4, ARHGAP42P5, ABHD1, FTLP3, SPIB, RP1-217P22.2, HMGB1P39, YWHAQP5, SHC1P2, BOLL,
ANKRD10, CATSPERG, CTC-398G3.2, FCRL2, SCIMP, EPHX4, USE1, MINAR2, VENTXP4, ABCC6, CCDC27, DYNC2LI1, SLC28A2, TBC1D27P, AC073551.1, CAGE1, AQP6, POLN, NPFFR1, RPS6P20, SPCS2P4, RHBG, DASS-23B5.1, RP11-1016B18.1, TERB1,
TMEM266, RP1-179N16.3, CTC-287O8.1, AK3P2, RP11-166O4.4, ONECUT3, CTD-2542C24.2, STRC, STAT2, USHBP1, DYNLT2B, MYCBPAP, SPACA9, RP11-347C12.3, SIGLEC8, PEX11A, CCDC158, ZSCAN22, SLC13A5, KHDC1, LRRC36, RP11-809N15.3, ZNF785, COX6B2, BNIP3P28,
ACSL6, AL354828.1, CTD-2651B20.4, IAPP, TAPBP, ARHGDIG, RP11-213G2.1, SLC26A8, MAPRE1P3, SPMIP5, LSM12, CIROZ, CRTAM, SATB1, FPR2, IQCC, TPTE2P2, CTRC, CSTL1, PINLYP, AC068044.1, PMM1, RP11-583F2.1, EMC4, LYG2,
RP11-208P4.1, FRMPD3, CLNK, NLRP8, RP11-1348G14.1, SLC6A4, FKBP1C, VSTM2A, PPP5D1P, NDUFV2P1, ZNF969P, PTGES3L, RP11-480I12.9, PRR27, HCAR1, LIN52, RTBDN, G6PC1, CABP4, ZP3, PTCHD1, AC005176.2, IZUMO1, SLC7A9, MARCKSL1P2
